Organism: Gallus gallus
Source: Gene Ontology annotations
Aspect: cellular component
Evidence codes: IBA biological aspect of ancestor; IEA electronic annotation; ISS sequence or structural similarity

Genes annotated directly (5):
- CCDC94 (coiled-coil domain containing 94): part of, IBA; IEA
- CWC22 (CWC22 spliceosome associated protein homolog): part of, IEA; ISS
- EIF4A3 (eukaryotic translation initiation factor 4A3): part of, ISS
- PRPF19 (pre-mRNA processing factor 19): part of, IBA; IEA
- RBM22 (RNA binding motif protein 22): part of, IBA; IEA

Genes annotated directly: part of, IEA (47):
AQR BCAS2 BUD13 BUD31 CACTIN CASC3 CDC40 CIR1 CRNKL1 CWC15 CWC25 DHX8 EFTUD2 FAM32A ISY1 KIN PHF5A PLRG1 PPIE PPIL1 PPIL2 PPIL4 PPWD1 PRKRIP1 PSME3IP1
RAB33A SF3A1 SF3A2 SF3B1 SF3B3 SF3B4 SF3B5 SF3B6 SLU7 SNIP1 SNRNP200 SNRNP40 SNRPA1 SNRPB2 SNRPD2 SNRPF SNRPGP15 SNRPN SNW1 SRRM1 SYF2 WDR70

GO term: U2-type catalytic step 1 spliceosome
A spliceosomal complex that is formed by the displacement of the U1 and U4 snRNPs from the precatalytic spliceosome; the U2, U5 and U6 snRNPs remain associated with the mRNA. This complex, sometimes called the activated spliceosome, is the catalytically active form of the spliceosome, and includes many proteins in addition to those found in the U2, and U5 and U6 snRNPs.
Identifier: GO:0071006
Synonyms: major catalytic step 1 spliceosome; U2-type activated spliceosome
Parent terms: is a U2-type spliceosomal complex; is a catalytic step 1 spliceosome
